# TAT protein transport complex

Organism: Escherichia coli K-12
Source: Gene Ontology annotations
Aspect: cellular component
Evidence codes: IBA biological aspect of ancestor; IDA direct assay; IEA electronic annotation; IMP mutant phenotype; NAS non-traceable author statement

A complex of three proteins integral to the cytoplasmic membrane of bacteria and membranes of organelles derived from bacteria (chloroplasts and mitochondria) involved in membrane transport of folded proteins.

Genes annotated directly (4):
- tatA (twin arginine protein translocation system - TatA protein): part of, IDA PMID:11279240; NAS PMID:29358647; IBA; IEA
- tatB (twin arginine protein translocation system - TatB protein): part of, IDA PMID:11279240; NAS PMID:29358647; IEA
- tatC (twin arginine protein translocation system - TatC protein): part of, IDA PMID:11279240; NAS PMID:29358647; IBA; IEA
- tatE (twin arginine protein translocation system - TatE protein): part of, NAS PMID:29358647; IMP PMID:9649434; IBA; IEA

Identifier: GO:0033281
Parent terms: is a plasma membrane protein complex
